Organism: Saccharomyces cerevisiae S288C
Source: Saccharomyces Genome Database phenotype annotations

Genes whose perturbation gives this phenotype (4):
- MDH1 (malate dehydrogenase MDH1): null, classical genetics PMID:34584120
- ACO1 (aconitate hydratase ACO1): null, classical genetics PMID:34584120
- SDH1 (succinate dehydrogenase flavoprotein subunit SDH1): null, classical genetics PMID:34584120
- SDH4 (succinate dehydrogenase membrane anchor subunit SDH4): null, classical genetics PMID:34584120

Phenotype: chemical compound excretion: increased (citric acid)
Parent terms: is a chemical compound excretion: increased
